# clustering of voltage-gated calcium channels

Organism: Bos taurus
Source: Gene Ontology annotations
Aspect: biological process
Evidence codes: ISS sequence or structural similarity

The process in which voltage-gated calcium channels become localized together in high densities.

Genes annotated directly (1):
- LRRC7 (leucine rich repeat containing 7): involved in, ISS

Identifier: GO:0070073
Synonyms: clustering of voltage gated calcium channels; clustering of voltage-dependent calcium channels; voltage-gated calcium channel clustering
Parent terms: is a neuronal ion channel clustering
